congenital nongoitrous hypothyroidism 2
Drosophila melanogaster, Alliance of Genome Resources disease annotations

A congenital hypothyroidism that has material basis in heterozygous mutation in the PAX8 gene on chromosome 2q13.

Identifier: DOID:0070124
Synonyms: athyreotic hypothyroidism; CHNG2; congenital hypothyroidism due to thyroid dysgenesis; congenital hypothyroidism due to thyroid dysgenesis or hypoplasia
Parent terms: is a autosomal dominant disease; is a thyroid malformation; is a Congenital Nongoitrous Hypothyroidism
Evidence codes: IEA electronic annotation

Associated genes (1):
- sv (shaven): implicated via orthology, IEA based on PAX8 (Hsa)
